Disease: Hereditary diffuse gastric cancer
Species: Homo sapiens
Database: Orphanet rare diseases and associated genes
Description: Hereditary diffuse gastric cancer is a rare epithelial tumor of the stomach, characterized by the development of diffuse (signet ring cell) gastric cancer at a young age, associated with germline heterozygous mutations of CDH1, MAP3K6 and CTNNA1 genes. In early stages it presents with non-specific and vague symptoms, in advanced stages it may cause nausea and vomiting, dysphagia, loss of appetite, abdominal mass or weight loss. Women have an increased risk of lobular breast cancer as well.
Identifier: ORPHA:26106
Parent terms: is a Hereditary gastric cancer; is a Genetic digestive tract tumor; is a Inherited cancer-predisposing syndrome; is a Genetic gastro-esophageal disease

Associated genes (3):
- CDH1 (cadherin 1): disease-causing germline mutation(s), PMID:19168852 PMID:20301318
- MAP3K6 (mitogen-activated protein kinase kinase kinase 6): disease-causing germline mutation(s) (loss of function), PMID:25340522
- CTNNA1 (catenin alpha 1): candidate gene tested, (not yet assessed) PMID:26049741 PMID:26182300 PMID:23208944
